Organism: Homo sapiens
Source: Enrichr library Achilles fitness
Set type: genes whose shRNA knockdown changes the fitness of a cancer cell line more than in other lines
Resource: http://www.broadinstitute.org/achilles

Fitness increased (85):
- ABCC13 (ATP binding cassette subfamily C member 13 (pseudogene))
- ADGRL2 (adhesion G protein-coupled receptor L2)
- AGBL3 (AGBL carboxypeptidase 3)
- ALDH9A1 (aldehyde dehydrogenase 9 family member A1)
- AMPD3 (adenosine monophosphate deaminase 3)
- ANXA8 (annexin A8)
- ARHGAP39 (Rho GTPase activating protein 39)
- ARHGEF25 (Rho guanine nucleotide exchange factor 25)
- ATP6V1B1 (ATPase H+ transporting V1 subunit B1)
- ATP6V1G2-DDX39B (ATP6V1G2-DDX39B readthrough (NMD candidate))
- BACH2 (BACH transcriptional regulator 2)
- CALML3 (calmodulin like 3)
- CHST14 (carbohydrate sulfotransferase 14)
- CRK (CRK proto-oncogene, adaptor protein)
- CTNNB1 (catenin beta 1)
- CTR9 (CTR9 component of Paf1/RNA polymerase II complex)
- CUL1 (cullin 1)
- CYB5A (cytochrome b5 type A)
- CYP2C9 (cytochrome P450 family 2 subfamily C member 9)
- CYP2W1 (cytochrome P450 family 2 subfamily W member 1)
- DDX39B (DExD-box helicase 39B)
- DDX46 (DEAD-box helicase 46)
- DUS3L (dihydrouridine synthase 3 like)
- EIF4A3 (eukaryotic translation initiation factor 4A3)
- ELAVL1 (ELAV like RNA binding protein 1)
- ENAM (enamelin)
- ETNK1 (ethanolamine kinase 1)
- EXOSC9 (exosome component 9)
- F11R (F11 receptor)
- FAM120A (family with sequence similarity 120 member A)
- FUBP1 (far upstream element binding protein 1)
- GATAD2A (GATA zinc finger domain containing 2A)
- GTPBP3 (GTP binding protein 3, mitochondrial)
- H2AC13 (H2A clustered histone 13)
- H2AC20 (H2A clustered histone 20)
- H2AC25 (H2A clustered histone 25)
- H2AC6 (H2A clustered histone 6)
- H2AC7 (H2A clustered histone 7)
- H2AC8 (H2A clustered histone 8)
- HNF1B (HNF1 homeobox B)
- IL1R1 (interleukin 1 receptor type 1)
- IRF2BP1 (interferon regulatory factor 2 binding protein 1)
- ISCU (iron-sulfur cluster assembly enzyme)
- ITGA2B (integrin subunit alpha 2b)
- ITGA4 (integrin subunit alpha 4)
- ITGB4 (integrin subunit beta 4)
- LBR (lamin B receptor)
- METAP2 (methionyl aminopeptidase 2)
- MIB2 (MIB E3 ubiquitin protein ligase 2)
- MXD3 (MAX dimerization protein 3)
- MYL7 (myosin light chain 7)
- MYLK3 (myosin light chain kinase 3)
- NOTCH3 (notch receptor 3)
- NRTN (neurturin)
- OR6B3 (olfactory receptor family 6 subfamily B member 3)
- OTX2 (orthodenticle homeobox 2)
- OXSM (3-oxoacyl-ACP synthase, mitochondrial)
- PIK3CG (phosphatidylinositol-4,5-bisphosphate 3-kinase catalytic subunit gamma)
- PNPLA6 (patatin like domain 6, lysophospholipase)
- POLR1C (RNA polymerase I and III subunit C)
- POLR1F (RNA polymerase I subunit F)
- POLR3B (RNA polymerase III subunit B)
- PON2 (paraoxonase 2)
- PPP1R2 (protein phosphatase 1 regulatory inhibitor subunit 2)
- PSMB3 (proteasome 20S subunit beta 3)
- PTP4A2 (protein tyrosine phosphatase 4A2)
- RAB22A (RAB22A, member RAS oncogene family)
- RND3 (Rho family GTPase 3)
- RNMT (RNA guanine-7 methyltransferase)
- RPS15 (ribosomal protein S15)
- RPS25 (ribosomal protein S25)
- S1PR2 (sphingosine-1-phosphate receptor 2)
- SF3B1 (splicing factor 3b subunit 1)
- SF3B4 (splicing factor 3b subunit 4)
- SRP9 (signal recognition particle 9)
- SYT9 (synaptotagmin 9)
- TNPO3 (transportin 3)
- TUSC3 (tumor suppressor candidate 3)
- UBA1 (ubiquitin like modifier activating enzyme 1)
- UBE2L3 (ubiquitin conjugating enzyme E2 L3)
- UBE2R2 (ubiquitin conjugating enzyme E2 R2)
- UBXN6 (UBX domain protein 6)
- ZIC5 (Zic family zinc finger 5)
- ZNF41 (zinc finger protein 41)
- ZNF521 (zinc finger protein 521)

Fitness decreased (173):
ADGRE1, ADK, AFF1, AGAP10P, AGAP6, AGAP9, AKAP10, AP1S2, APBB3, ARG1, ARHGAP15, ARPC1B, ARSF, ATCAY, AXL, BCR, BRCC3, BRWD1, CASP8AP2, CBS, CCL25, CCR8, CDH3, CEACAM6, CELA1,
CENPN, CES1, CHRNA1, CHRNB2, CLPB, CLSTN2, DCHS1, DCP1A, DDHD2, DDX5, DDX6, DMRT3, EBAG9, EDN1, EFCAB11, EGFL6, EHBP1, EIF2B1, ENPP5, EPHB1, ERI1, FBXW2, FGD1, FMNL1, FURIN,
GABRB3, GAK, GAP43, GJA4, GMPR, GPR143, GPR15, GTF2A1L, GYS2, HCFC2, HLA-DQA1, HNF4G, HNRNPA2B1, HNRNPH2, HNRNPLL, HSDL2, HTR2B, IFNA8, IMMP1L, INPP5F, INSM2, IRF2BPL, IRF4, KIR2DS4, KMT2C,
LGI1, LIPE, LOC100506859, LYPLA1, MAN2B2, METRN, MICU1, MS4A8, MSANTD2, MTNR1B, MXRA5, MYL12A, MYL12B, NMRAL1, ODC1, OR1N2, OR51F2, OR51V1, OR7G2, OTUD7B, PCDH15, PDCL, PDS5B, PFAS, PIK3CA,
PIK3R1, PKMYT1, PLA2G6, PLPP4, PLXNA3, PLXNC1, POLR2K, POLR3G, PPP1R3F, PPP4R1, PRDM1, PRDX6, PRRG4, PSMA7, PTRH2, PYROXD1, RAB15, RAD17, RARS1, RBBP6, RERG, RIMS3, RNASE6, RNASE8, RNF138,
RPL36A-HNRNPH2, RPS12, RPS6KA1, RWDD2A, SBNO1, SCN1A, SENP8, SLC12A3, SLC15A4, SLC17A7, SLC25A40, SLC27A6, SLC4A8, SLC7A10, SMPDL3A, SPTAN1, SPTLC1, STEAP3, STRN4, STX12, STX19, STX6, SULT1C2, SUZ12, SYT10,
SYT13, TBC1D2B, TCF3, TCN2, TMED6, TMEM9, TOX2, TRIM49, TSC22D3, TTLL1, TXNDC8, UBE3B, UBQLN4, UBR2, UGT1A7, USP10, UVRAG, WDR90, WFDC5, YPEL2, ZHX2, ZNF513, ZNF672

Gene set: L363-haematopoietic and lymphoid tissue
